Gamma-Aminobutyric acid (HMDB00112)
Homo sapiens, Enrichr library HMDB Metabolites

Set type: enzymes and proteins linked to a metabolite
Resource: http://www.hmdb.ca/downloads

Genes (35):
- GABRG2 (gamma-aminobutyric acid type A receptor subunit gamma2)
- GABRB3 (gamma-aminobutyric acid type A receptor subunit beta3)
- GABRA3 (gamma-aminobutyric acid type A receptor subunit alpha3)
- GABRA2 (gamma-aminobutyric acid type A receptor subunit alpha2)
- GATM (glycine amidinotransferase)
- GABRE (gamma-aminobutyric acid type A receptor subunit epsilon)
- AZIN2 (antizyme inhibitor 2)
- GABRQ (gamma-aminobutyric acid type A receptor subunit theta)
- GABARAP (GABA type A receptor-associated protein)
- GABRA1 (gamma-aminobutyric acid type A receptor subunit alpha1)
- ALDH2 (aldehyde dehydrogenase 2 family member)
- GABRD (gamma-aminobutyric acid type A receptor subunit delta)
- GABARAPL2 (GABA type A receptor associated protein like 2)
- ABAT (4-aminobutyrate aminotransferase)
- GABRB1 (gamma-aminobutyric acid type A receptor subunit beta1)
- GABRP (gamma-aminobutyric acid type A receptor subunit pi)
- GABRA5 (gamma-aminobutyric acid type A receptor subunit alpha5)
- EARS2 (glutamyl-tRNA synthetase 2, mitochondrial)
- GABRG1 (gamma-aminobutyric acid type A receptor subunit gamma1)
- ALDH7A1 (aldehyde dehydrogenase 7 family member A1)
- GABRG3 (gamma-aminobutyric acid type A receptor subunit gamma3)
- GAD1 (glutamate decarboxylase 1)
- GABRB2 (gamma-aminobutyric acid type A receptor subunit beta2)
- GABRA6 (gamma-aminobutyric acid type A receptor subunit alpha6)
- GABBR1 (gamma-aminobutyric acid type B receptor subunit 1)
- ALDH3A2 (aldehyde dehydrogenase 3 family member A2)
- GAD2 (glutamate decarboxylase 2)
- ALDH1A3 (aldehyde dehydrogenase 1 family member A3)
- GABRA4 (gamma-aminobutyric acid type A receptor subunit alpha4)
- ALDH1B1 (aldehyde dehydrogenase 1 family member B1)
- GABRR1 (gamma-aminobutyric acid type A receptor subunit rho1)
- GABARAPL1 (GABA type A receptor associated protein like 1)
- ALDH9A1 (aldehyde dehydrogenase 9 family member A1)
- GABRR2 (gamma-aminobutyric acid type A receptor subunit rho2)
- GABBR2 (gamma-aminobutyric acid type B receptor subunit 2)
